Gene set: Disorders of fluid, electrolyte, and acid-base balance
Species: Homo sapiens
Database: Enrichr library PheWeb 2019
Set type: genes mapped to variants associated with a trait
Resource: http://pheweb.sph.umich.edu/

Genes (19):
AGXT2, ALCAM, ARL13A, B3GNT2, CTB-133G6.1, DPH6, ENSG00000262304, GCSH, IL33, KLHL1, LINC01644, NYAP2, PEX11G, PEX26, SCN7A, SEMA3D, SOHLH1, TENM3, TRPV1
